reducing body myopathy 1B
Homo sapiens, Alliance of Genome Resources disease annotations

A myopathy that is characterized by by the presence of intracytoplasmic inclusion bodies strongly stained by menadione-linked alpha-glycerophosphate dehydrogenase in the absence of substrate, alpha-glycerophosphate, with late childhood or adult onset, and that has material basis in mutation in the FHL1 gene on chromosome Xq26.

Identifier: DOID:0080687
Synonyms: RBMX1B; REDUCING BODY MYOPATHY, X-LINKED 1B, WITH LATE CHILDHOOD OR ADULT ONSET; reducing body myopathy, X-linked, childhood-onset
Parent terms: is a X-linked monogenic disease; is a Reducing Body Myopathies
Evidence codes: IAGP association of genotype and phenotype

Associated genes (1):
- FHL1 (four and a half LIM domains 1): implicated, IAGP
